Organism: Caenorhabditis elegans
Source: WormEnrichr library Phenotypes WormBase 2018
Set type: genes associated with a phenotype

Genes (29):
bus-12 bus-2 C13C4.6 C14H10.3 C26B9.3 C31H5.1 col-159 col-160 col-182 cpt-6 dpy-20 edg-1 F10C2.7 fubl-1 grd-1 kola-1 mes-4 nhr-80 rml-1 sdc-2 snf-9 sre-16 sri-43 T04C9.2 T04G9.4
tkt-1 ubc-17 Y38C1AB.5 ykt-6

Gene list: hyperinduction of antimicrobial peptide expression after infection WBPhenotype:0002459
